Organism: Homo sapiens
Source: Enrichr library Rare Diseases GeneRIF ARCHS4 Predictions
Set type: genes associated with a disease
Resource: https://www.ncbi.nlm.nih.gov/gene/about-generif

Genes (200):
ABLIM3, AC013461.1, ACTA2, ACTN1, ADAM33, ADAMTS2, ADGRA2, AFAP1, AKAP19, AMOTL1, ANGPTL2, ANO6, ANTXR1, ARHGAP10, ARHGAP6, ARHGEF17, ATP2A2, ATP2B4, CABP5, CACNA1C, CALD1, CASQ2, CAVIN1, CAVIN2, CD151,
CD248, CDC42EP3, CHPF2, CHRM2, CKAP4, CKMT2, CLIC4, CMTM5, CNN1, COL12A1, COL16A1, COL1A1, COL6A1, COL6A2, COL6A3, CREB3L1, CSPG4, CSRP1, CTSA, CXCR2P1, CYB5R3, DAB2, DDR2, DES, EFEMP2,
EHBP1L1, EHD2, EMILIN1, EVC, FBN1, FHL1, FHL2, FSTL1, FYCO1, GAS2L1, GAS6, GP1BA, GP9, H6PD, HAND2, HEG1, HHATL, HRC, HSPB6, HSPB7, IGFBP7, ILK, IRAG1, ISLR, ITGA1,
ITGA7, ITGB1, JCAD, JPH2, KANK2, KIF13A, KIRREL1, LAMA2, LAMA4, LAMB1, LAMB2, LAMC1, LDB3, LEPROT, LIMS1, LIMS2, LOXL1, LOXL2, LPP, LRP1, LRRC32, LTBP1, LTBP2, MAP3K7CL, MAP4,
MAPKAPK2, MAX, MFGE8, MFN2, MMD, MMP2, MPIG6B, MRC2, MRGPRF, MSRB3, MTPN, MXRA7, MXRA8, MYH11, MYH9, MYL9, MYLK, MYO1C, MYOZ2, MYZAP, NCOR2, NDST1, NEK7, NEXN, NFE2L1,
NIBAN1, NID1, NMRK2, NUCB1, PALLD, PARVA, PCOLCE, PDE5A, PDGFRB, PDLIM5, PDLIM7, PEAR1, PF4V1, PGM5, PHOX2A, PHOX2B, PLEKHO1, PODN, PPP1R12B, PRKACA, PTGS1, PXDN, RGS18, RGS5, RHOQ,
RRAS, RUFY1, SCARF2, SELENON, SELP, SH3PXD2A, SLC12A4, SLC41A1, SLC6A2, SLIT3, SLMAP, SMTN, SNX18, SORBS1, SPEG, SPOCD1, STOM, SVIL, SYDE1, SYNM, SYNPO, TAGLN, TBC1D2B, TBX2, TBX5,
TEAD1, TGFB1I1, THSD4, TIMP2, TLN1, TLX2, TMEM140, TMTC1, TNS1, TNS2, TPM2, TPM4, TRAM2, TREML1, TRIO, TRIOBP, TSPAN9, TUBB1, TWIST1, VASN, VCL, WDR1, ZBTB47, ZNF469, ZYX

Gene list: Intestinal pseudo-obstruction
